UBE2E1
Homo sapiens, miEAA, miRTarBase mature

microRNAs (3):
- hsa-miR-6507-5p
- hsa-miR-26b-5p
- hsa-miR-5692a
